Gene set: MHHNB11
Species: Homo sapiens
Database: Harmonizome dataset DepMap CRISPR Gene Dependency
Description: Neuroblastoma cell line (Cancer Dependency Map)
Link: https://depmap.org/portal/cell_line/ACH-000078
Set type: cell line
Association: gene-cell line associations by sensitivity of cell line to gene knockdown
Measurement: relative cell proliferation

Genes (815):
DOK2, DCLK1, GPR15, ERCC5, ETV3, GAS6, CCNA1, TUB, PRR29, NBEA, ANO7, PACC1, PRSS55, LIPF, ANKFN1, TBX21, TMCO5A, RAB40C, NAT8, SOX11, MYT1, SNX7, BET1L, ATG4B, ITGB2,
ZYG11B, SMAD9, UCKL1, NXPE2, BIK, ISL1, PDIA4, ZNF608, DGKE, METTL21C, ENGASE, GUCY1A1, BBS9, LAMB3, ERMARD, RFPL4B, TTLL7, ZC3H14, VIPR2, CRYZ, RAB40B, PHOX2A, KRTAP12-1, MSI1, EXO5,
CD37, PATJ, AGBL5, PLPP2, ROCK2, EML5, AGBL4, PRSS38, SLC5A9, NPM2, BMPR1B, GNAT2, MYCBP, DMBT1, SMARCAD1, QTGAL, RHBDL2, SCRG1, SIRPB2, LDLRAD1, TOM1L1, FADS6, ZNF606, BCAS3, ZNF326,
ABTB3, CACNA1B, MAPK11, TMC6, PCDHGB4, RHOB, PDXDC1, EPSTI1, ZBTB34, PHAF1, INA, IHH, OR2T29, POPDC1, TMEM214, CCDC136, ZNF324, LAPTM4B, SPATA31F1, ZNF75A, OSBPL7, IFI44, WBP2, USP35, HYKK,
MSI2, CD1D, GBA1, EFNA1, ABCC3, TNFRSF10D, HAND2, PPP6R2, SLC35A1, CYB5R2, MISP, GALK1, TMEM239, GDPD1, PPIP5K2, TMEM125, LRWD1, MINDY1, PKP2, ZFP37, LIN28B, ALLC, YAF2, LPA, PSRC1,
CAMKMT, METTL2B, IAH1, ST6GALNAC1, SIRPG, OTX1, AFMID, HYCC2, TAOK3, CD5L, MSS51, GJC1, RETREG2, CERK, ELFN1, CLPS, DIRAS3, UBE2F, SLC6A6, BPIFB3, MAP3K3, C6orf15, TCEA2, PATZ1, TCP11,
NEGR1, RUSC1, PALMD, PYCR1, PCBP3, KLHL3, UTS2R, ATP6V1C2, PROSER2, FCRL3, HIPK1, TFAP2B, RESP18, RNF6, TMEM120B, TBX2, UCHL3, PSG9, PRLH, KRTAP15-1, TEPSIN, RFPL3, PATL1, CABYR, MAML3,
KANK4, GYG1, NPEPL1, KCTD21, MPG, CARD8, SLC13A3, KIAA0319, OPRL1, DUOX1, ZNF532, C1GALT1, NOS1AP, IGF2BP3, CASP7, FGF14, SLC51B, RAP2A, CLDND1, OPN4, SFMBT2, GPR35, ZNF513, TRIM65, IPO8,
TPMT, PRKD2, ZNF12, VANGL1, SLC13A5, ADM2, SYNE1, ZDBF2, PIDD1, ZNF441, GATA3, TRAK1, FRMD7, OR8B12, STRADA, C19orf67, CPT1B, PRR15L, GLG1, FGL1, SAP30, ARHGAP39, DCT, DRAM2, SPHK2,
IGF2BP1, HOXB7, OR10T2, PLG, ICAM2, CLCN7, PRTG, TTLL2, ATP6V0A4, MPV17, POU5F2, DAB1, BEND5, F7, RIOX2, CCDC30, GNAT3, ANKZF1, DENND5A, NEIL1, KIF4B, RAVER2, PLEKHA3, OR2T27, GALNTL6,
GPT, SLC2A4RG, VENTX, FAM135B, GSTT2B, RAB25, TAAR6, RNF224, TMEM69, MCOLN2, MPZL1, CASP10, CHIT1, ADARB1, TMEM187, FCHSD2, DEPDC1, CLK1, HYAL1, SFTPC, GJD4, ZNF253, MC5R, PTGER3, AEBP2,
PCSK9, UCN, PCDHGA8, ZBTB45, MPO, SPACA1, TRMT61B, EIF4EBP1, PRKAG3, SMUG1, ATXN7L2, NLRC5, ACSF2, OR10G9, KCNJ1, SEPTIN4, HOXD11, ACVR2B, TDRD10, PNPO, ZNF613, PYGL, ACE, SLC16A3, NOXA1,
COX8C, CETN1, ZACN, TMBIM1, SLC25A10, DBT, TEKT3, MSL3, PROZ, USP53, LEPROT, MACF1, GRTP1, NPTX1, DNAJC5G, CDH15, OR1D5, OR4D2, LHFPL2, ARID1B, PCMTD2, EPS8L3, LRRC30, CHD3, NLRP13,
SLC10A2, TRIM25, TEX38, OR5K1, DCDC2, HRH4, ACR, PTH2R, C16orf46, HGFAC, CAMKK2, RHBDF2, KPRP, CA10, FOXD3, CLEC4G, OXGR1, GDE1, DEAF1, HDAC2, ADO, H3-5, CABP4, ICOSLG, KLC4,
UBN2, MYDGF, PLA2G12A, GFUS, BCOR, ZSCAN22, SLC7A2, INF2, DCAF6, UBE3D, KANK2, ADGRG1, MAN2B1, FOXI2, GCC1, ACADS, S100A11, IRX4, SMIM15, ADCY3, ZNF202, DPEP1, OGFOD3, CYTH1, TBKBP1,
CALCB, SYT3, LIMD2, CIMAP1A, SYNE3, CKAP2, RNF126, CDKAL1, C1orf74, BAG3, ITGB4, BCL9L, CHRNA4, TRPC7, CYP2A13, NAT1, SSTR2, SULT1C2, LRRC56, KIF19, PTPRN2, RIC3, SLC27A5, SPATA25, REEP6,
MCTP1, C8G, C8orf33, TAS2R3, PDGFRL, CHPF2, TMEM81, NMUR1, ZNF512, LSS, SPATA13, SPMIP3, TSPAN1, AGT, SHISAL2A, MEX3A, ZBTB12, TMEM86A, FEM1A, MVP, CENPX, TLX2, TMEM62, SCMH1, IFT54,
ACKR4, RGS14, ATG4C, PANK3, ADAMTS1, NENF, PYGO2, ASPSCR1, SYT11, OR2B6, NTSR2, TYMP, ZKSCAN1, FARP2, CCDC24, KIAA2013, PRICKLE1, BRICD5, SLC26A7, IQGAP3, IGFBP3, GPRIN3, MSH4, SGCG, CHAT,
ZFP69, TRPC4, CDPF1, ARL13B, DHX40, GAB2, NDUFAF2, MAGI1, MFSD2A, GSDMD, DOCK9, KCTD2, OXLD1, MKI67, USP33, MTUS1, SKOR1, BABAM2, PLAAT5, PAPLN, CPNE7, ST6GALNAC3, STMN2, AFF3, TBC1D23,
ZNF250, STX1A, SOX18, MCF2L2, AQP10, TOX, SYDE2, CSGALNACT2, GABPB2, OR10A4, BAIAP2, ENTPD8, UNC79, NLRP6, GPX7, MYSM1, HADH, IFI44L, GOLGB1, SYT9, RPE65, DYNLT5, PRG3, MAP2K2, ATN1,
CEP170, JHY, ZNF70, SCNN1A, UQCC4, DTD2, LMTK1, OR4D5, C19orf47, ARHGEF28, KRTAP13-1, GLT6D1, SNED1, AGAP1, SPACA7, YWHAQ, IQCF1, ZNF750, POGZ, DOCK6, RAB11FIP3, SPTAN1, ZFYVE28, SLC25A30, CYB5R5,
CD101, PRL, SLC5A1, NR4A1, PROP1, NT5C3A, MIER2, CCDC78, NMU, ALX4, CPA5, NGF, DPH7, CSF1, MAPRE2, PAX2, FNDC9, ALDH5A1, GLIPR2, PIM3, FBXO45, TNNT2, ARMC2, WSB2, ZSWIM5,
IFITM2, RANBP10, MPPED1, GRINA, ARIH2, DMRTA2, EID1, CLIP2, AP3S1, CHRND, PSPC1, ZMYND19, PTK6, DRD4, KDM2B, VSIG10, DENND6B, MLF2, CD82, HSPA6, ATP1A3, MFSD11, KIF21A, CPVL, SCRN2,
OTOS, TCERG1L, SLC4A5, TSPAN33, CBY1, SOX6, PRR35, RIT1, ARHGEF5, FREM1, OR8A1, GNB3, EFCAB7, PKP3, SLC9D1, DAGLA, DBP, DYNLT2, FBXL2, ASIC5, ITGBL1, OR2T2, SLC25A13, IL13RA2, LRRC14,
SLC6A13, RIMS2, TPP2, STX1B, CDH26, EEIG2, CDV3, METTL25B, RCBTB2, LGALS3BP, MARCHF4, ETV3L, PGGHG, PAQR6, LNPEP, ERICH3, CELSR3, ZSCAN18, PRRG2, DHX57, GRHPR, RDH8, ZNF687, ARRDC1, IFITM5,
H2AZ2, ELANE, GOLPH3L, CEP112, ZNF93, PXMP2, ZNF554, RSPH3, CXCR5, TK1, NPB, POLH, ACKR1, RNF43, CACUL1, ABCC8, IPO5, CLDN6, GNAI1, IRS2, HEATR4, TMEM53, PPM1D, OR2T10, SLC60A2,
MAGI2, FSIP2, PNKD, TMEM204, ADRA2A, SEC14L6, PGCKA1, NPPC, EPX, HTR5A, DIP2A, LDB1, SLC38A12, PHKA1, C8orf58, ZNF366, THAP5, SLC19A3, TMEM276, TOMM5, VIL1, HYDIN, CDK5RAP2, ZFAND3, FERD3L,
KIR2DL1, PAEP, TMSB4X, ZAR1L, UBR1, OR1E2, REEP1, AQP4, PLPPR3, PPP1R27, KCNA10, ANGPT2, CGA, PDCD6, DRICH1, ZFYVE9, KCTD9, CD53, TBC1D22B, COIL, CDON, PCM1, KLF17, ALK, CRYGD,
SHC1, CITED4, CASKIN2, TRIM61, ZSCAN25, TRPA1, ZDHHC11, CEPT1, HIGD2A, THBS3, BCAN, CRYGN, LRCH4, CZIB, TPM3, TRMT9B, PIN4, REXO4, CUL7, IYD, SCG2, SERTM1, MYH7, C12orf56, BACH2,
HPSE2, DAO, IFT140, GRIA1, ZNF705B, SPAG17, TMEM184A, IL12RB2, COL7A1, OR2T35, RAC3, OXNAD1, FOXO3, PNOC, KLHL29, GALNT7, FAM107A, KRT74, FAM209B, SCAMP5, HBQ1, FAM194C, IFT56, UBR2, THSD1,
SLC16A5, ZNF324B, LBH, LTAP1, CTBS, ST3GAL6, LRRC15, OR2G6, GSTM5, PLEKHM3, TNFSF12, TMEM91, CHRAC1, SERPINE3, SCGB1D2, GALNT2, CBX2, MLC1, ZNF71, PFKFB4, RXFP4, WWC1, SERPINA4, ITGA9, PCDHGA10,
ZMYM3, NAIF1, PIGO, PHLDA2, METTL23, SRSF4, SIGLEC11, CD209, NME2, GSTM4, IGFBP5, ZNF33B, DPRX, CNPY4, OGFOD1, UNC5B, ST6GALNAC2, KIF2B, ZNF821, CEP170B, KRTDAP, CHKB, VWA1, RASA4, DRC4,
OTULIN, OR1A2, PYDC1, LLGL2, CHRNG, KCTD1, LACTB2, CHRM5, ZNF800, STXBP1, ATP5MC2, NME9, ETFDH, SLC1A7, WNT10A
